Gene set: Intrinsic component of mitochondrial outer membrane
Species: Homo sapiens
Database: Enrichr library Jensen COMPARTMENTS
Set type: proteins located in a subcellular compartment
Resource: http://compartments.jensenlab.org/

Genes (21):
- TOMM40 (translocase of outer mitochondrial membrane 40)
- MFN2 (mitofusin 2)
- GDAP1 (ganglioside induced differentiation associated protein 1)
- BNIP3 (BCL2 interacting protein 3)
- BAK1 (BCL2 antagonist/killer 1)
- DMPK (DM1 protein kinase)
- ARMCX3 (armadillo repeat containing X-linked 3)
- FUNDC2 (FUN14 domain containing 2)
- MUL1 (mitochondrial E3 ubiquitin protein ligase 1)
- TOMM20L (translocase of outer mitochondrial membrane 20 like)
- MGARP (mitochondria localized glutamic acid rich protein)
- ABCB6 (ATP binding cassette subfamily B member 6 (LAN blood group))
- FUNDC1 (FUN14 domain containing 1)
- RHOT1 (ras homolog family member T1)
- PINK1 (PTEN induced kinase 1)
- SYNJ2BP (synaptojanin 2 binding protein)
- FIS1 (fission, mitochondrial 1)
- TOMM22 (translocase of outer mitochondrial membrane 22)
- CPT1A (carnitine palmitoyltransferase 1A)
- TOMM20 (translocase of outer mitochondrial membrane 20)
- TOMM7 (translocase of outer mitochondrial membrane 7)
